Set: HIV Transcription Initiation
Species: Homo sapiens
Database: Harmonizome dataset Reactome Pathways 2014
Link: http://www.reactome.org/PathwayBrowser/#/R-HSA-167161
Set type: pathway

Genes (43):
- POLR2F (RNA polymerase II, I and III subunit F)
- TAF10 (TATA-box binding protein associated factor 10)
- GTF2B (general transcription factor IIB)
- ERCC2 (ERCC excision repair 2, TFIIH core complex helicase subunit)
- GTF2H2 (general transcription factor IIH subunit 2)
- TAF1 (TATA-box binding protein associated factor 1)
- TAF11 (TATA-box binding protein associated factor 11)
- TAF3 (TATA-box binding protein associated factor 3)
- CDK7 (cyclin dependent kinase 7)
- TAF12 (TATA-box binding protein associated factor 12)
- TAF5 (TATA-box binding protein associated factor 5)
- POLR2G (RNA polymerase II subunit G)
- POLR2J (RNA polymerase II subunit J)
- GTF2E1 (general transcription factor IIE subunit 1)
- TAF2 (TATA-box binding protein associated factor 2)
- GTF2E2 (general transcription factor IIE subunit 2)
- MNAT1 (MNAT1 component of CDK activating kinase)
- TAF6 (TATA-box binding protein associated factor 6)
- TAF13 (TATA-box binding protein associated factor 13)
- TAF9 (TATA-box binding protein associated factor 9)
- POLR2K (RNA polymerase II, I and III subunit K)
- GTF2F2 (general transcription factor IIF subunit 2)
- POLR2E (RNA polymerase II, I and III subunit E)
- GTF2H3 (general transcription factor IIH subunit 3)
- GTF2A1 (general transcription factor IIA subunit 1)
- TAF4 (TATA-box binding protein associated factor 4)
- TAF9B (TATA-box binding protein associated factor 9b)
- GTF2F1 (general transcription factor IIF subunit 1)
- CCNH (cyclin H)
- TAF4B (TATA-box binding protein associated factor 4b)
- TAF1L (TATA-box binding protein associated factor 1 like)
- GTF2H4 (general transcription factor IIH subunit 4)
- POLR2I (RNA polymerase II subunit I)
- POLR2D (RNA polymerase II subunit D)
- GTF2A2 (general transcription factor IIA subunit 2)
- POLR2A (RNA polymerase II subunit A)
- POLR2H (RNA polymerase II, I and III subunit H)
- POLR2B (RNA polymerase II subunit B)
- ERCC3 (ERCC excision repair 3, TFIIH core complex helicase subunit)
- POLR2L (RNA polymerase II, I and III subunit L)
- GTF2H1 (general transcription factor IIH subunit 1)
- POLR2C (RNA polymerase II subunit C)
- TBP (TATA-box binding protein)
